# positive regulation of inflammatory response to antigenic stimulus

Organism: Sus scrofa
Source: Gene Ontology annotations
Aspect: biological process
Evidence codes: IEA electronic annotation

Any process that activates or increases the frequency, rate, or extent of an inflammatory response to an antigenic stimulus.

Genes annotated directly (1):
- CD81 (CD81 molecule): involved in, IEA

Further genes annotated to more specific terms (1):
- ZP3 (zona pellucida glycoprotein 3)

Identifier: GO:0002863
Synonyms: up regulation of inflammatory response to antigenic stimulus; up-regulation of inflammatory response to antigenic stimulus; upregulation of inflammatory response to antigenic stimulus
Parent terms: is a regulation of inflammatory response to antigenic stimulus; is a positive regulation of inflammatory response; is a positive regulation of immune response
Regulates: positively regulates inflammatory response to antigenic stimulus
Child terms with annotated genes: positive regulation of acute inflammatory response to antigenic stimulus (1)
